Organism: Homo sapiens
Source: Enrichr library OMIM Expanded
Set type: genes associated with a disease
Resource: http://www.omim.org/downloads

Genes (84):
ADCY1, ADCY2, ADCY5, ADORA2A, ADRB2, AHR, AIP, AKAP13, APC, ARHGEF4, ARNT, AXIN2, BUB1, CAV1, CAV3, CCND1, CDK1, CDX2, CEBPA, CGA, CREB1, CREBBP, CRHR1, CSNK2A1, CSNK2A2,
CTBP1, CTNNB1, CXCR2, DRD1, DRD2, EGFR, EP300, FOS, FUS, GIPC1, GNAI2, GNAQ, GNAS, GTF2B, HDAC2, HMGA2, HNF1A, HNF1B, HNF4A, HSP90AA1, IGF1R, IQGAP1, JAK1, JAK2, KPNA2,
KRT10, KRT13, KRT16, KRT4, LHB, LHCGR, MEN1, NCOR2, NFKB1, NHERF1, NR2F1, OPRD1, PIK3CA, PIK3R1, PLAG1, POU2F1, PPARA, PPP2CA, PRKACA, PTCH1, PTGIR, PTK2, PTPN13, PTPRK, PTPRU,
RELA, RGS18, SMAD1, STAT3, TFAP2A, THRA, TSHB, TSHR, VIPR1

Set: nevus
